# ERK1 and ERK2 cascade

Organism: Dictyostelium discoideum
Source: Gene Ontology annotations
Aspect: biological process
Evidence codes: IMP mutant phenotype

A MAPK cascade containing at least the ERK1 or ERK2 MAP kinases. It starts with the activation of a MAP3K, and the consecutive activation of a MPK2K and of ERK1 or ERK2. The cascade can also contain an additional tier: the upstream MAP4K. The kinases in each tier phosphorylate and activate the kinase in the downstream tier. The ERK1/ERK2 cascade is activated by mitogens, growth factors, G protein-coupled receptors, and results in cellular responses such as cell proliferation, cell differentiation and development.

Genes annotated directly (5):
- carA-1 (G-protein-coupled receptor): involved in, IMP PMID:8670837
- rasD (Ras GTPase): involved in, IMP PMID:9020088
- erkB (ERK subfamily protein kinase): involved in, IMP PMID:8670837
- erkA (ERK subfamily protein kinase): involved in, IMP PMID:12062087
- carA-2 (G-protein-coupled receptor): involved in, IMP PMID:8670837

Identifier: GO:0070371
Synonyms: ERK1 and ERK2 signaling pathway; ERK1 and ERK2 signalling pathway; ERK1/2 cascade; extracellular signal-regulated kinase 1/2 (ERK1/2) cascade; extracellular signal-regulated kinase 1/2 cascade
Parent terms: is a MAPK cascade
